# Resectable Pancreatic Ductal Adenocarcinoma

Organism: Homo sapiens
Source: Harmonizome dataset DisGeNET Gene-Disease Associations
Set type: disease
Association: gene-disease associations curated from genetic association studies
Measurement: genetic association by data aggregation from genome-wide association and other genetic association studies

Genes (12):
CD44 GPC1 NR1H2 PER2 HIF1A CD63 SERPINE1 LGALS1 CSDE1 P2RY4 MAP2K7 MAP2K4

Link: https://www.disgenet.org/browser/0/1/0/C4726609
